GO term: protein secretion
Species: Bos taurus
Database: Gene Ontology annotations
Description: The controlled release of proteins from a cell.
Identifier: GO:0009306
Parent terms: is a protein transport; is a secretion by cell; is a establishment of protein localization to extracellular region; is a protein localization to extracellular region
Child terms with annotated genes: renin secretion into blood stream (1); insulin secretion (19); secretion of lysosomal enzymes (1); prolactin secretion (1); protein secretion by platelet (1)
Aspect: biological process
Evidence codes: IBA biological aspect of ancestor; IDA direct assay; IEA electronic annotation; IMP mutant phenotype; ISS sequence or structural similarity

Genes annotated directly (5):
- GH1 (growth hormone 1): involved in, IDA (occurs in mammary gland epithelial cell) PMID:16174355
- GPLD1 (glycosylphosphatidylinositol specific phospholipase D1): involved in, IBA; IEA; ISS
- INS (insulin): involved in, IMP PMID:1751398
- MTTP (microsomal triglyceride transfer protein): involved in, IEA; ISS
- RCN3 (reticulocalbin 3): involved in, ISS

Genes annotated directly: involved in, IBA (8):
- TANGO2 (transport and golgi organization 2 homolog)
- TVP23C (trans-golgi network vesicle protein 23 homolog C)
- SVBP (small vasohibin binding protein)
- A0A3Q1MEQ5
- MIA3 (MIA SH3 domain ER export factor 3)
- MON1A (MON1 homolog A, secretory trafficking associated)
- TMEM167A (transmembrane protein 167A)
- TANGO6 (transport and golgi organization 6 homolog)

Genes annotated directly: involved in, IEA (11):
ABCA1, BLOC1S6, CAVIN1, CRLF1, ERP29, FGG, GSDMD, NFKBIZ, PRF1, SEL1L, SNCG

Further genes annotated to more specific terms (22):
ADCYAP1, CPLX3, EDNRB, FAM3B, FKBP1B, FSHB, FSHR, HNF1A, HNF1B, MAFA, NAGPA, PARK7, PLEK, PRKACA, PTPRN, RAB11B, RAB11FIP2, SELENOT, SLC30A8, SNAPIN, SNX19, VIP
